T cell, Peripheral blood
Homo sapiens, CellMarker 2.0

Cell Ontology: CL:0000084
Papers: Preeclampsia activates circulating immune cells with engagement of the NF-kappaB pathway. American journal of reproductive immunology (New York, N.Y. : 1989) 2006 (PMID 16836616) | A method for identification and analysis of non-overlapping myeloid immunophenotypes in humans. PloS one 2015 (PMID 25799053) | Estimation of immune cell content in tumour tissue using single-cell RNA-seq data. Nature communications 2017 (PMID 29230012) | Heterogeneity of human bone marrow and blood natural killer cells defined by single-cell transcriptome. Nature communications 2019 (PMID 31477722) | A genome-wide transcriptomic analysis of protein-coding genes in human blood cells. Science (New York, N.Y.) 2019 (PMID 31857451) | Single-cell Immune Landscape of Human Recurrent Miscarriage. Genomics, proteomics & bioinformatics 2021 (PMID 33482359) | Single-Cell RNA Sequencing Reveals the Expansion of Cytotoxic CD11+ T Lymphocytes and a Landscape of Immune Cells in Primary Sjögren’s Syndrome. Frontiers in immunology 2021 (PMID 33603736) | Identification of human immune cell subtypes most responsive to IL-1β-induced inflammatory signaling using mass cytometry. Science signaling 2021 (PMID 33688079)
Tissue: Peripheral blood
Condition: normal

Marker genes (46):
- CD3: company (PMID ); experiment (PMID 16836616, 25799053, 31857451, 33828550, 34621271, 34757794)
- ZBTB16 (zinc finger and BTB domain containing 16): experiment (PMID 33482359, 34031617)
- TNFRSF4 (TNF receptor superfamily member 4): reported as OX40; experiment (PMID 34621271)
- HAVCR2 (hepatitis A virus cellular receptor 2): reported as TIM3; experiment (PMID 25799053, 34365737, 34621271)
- TIGIT (T cell immunoreceptor with Ig and ITIM domains): experiment (PMID 34365737, 34621271)
- CCR2 (C-C motif chemokine receptor 2): experiment (PMID 33688079)
- CD2 (CD2 molecule): company (PMID )
- CXCR3 (C-X-C motif chemokine receptor 3): experiment (PMID 34621271)
- IL2RA (interleukin 2 receptor subunit alpha): reported as CD25; experiment (PMID 25799053, 34497608)
- LTB (lymphotoxin beta): experiment (PMID 34385315)
- CD6 (CD6 molecule): company (PMID ); experiment (PMID 31857451)
- BTLA (B and T lymphocyte associated): reported as CD272; experiment (PMID 25799053)
- SELL (selectin L): reported as CD62L; experiment (PMID 25799053)
- LEF1 (lymphoid enhancer binding factor 1): experiment (PMID 34385315)
- CD45RA: experiment (PMID 25799053)
- CD63 (CD63 molecule): experiment (PMID 34854246)
- CD4 (CD4 molecule): experiment (PMID 25799053, 33688079, 33828550, 34083792, 34497608, 34534436)
- CD8A (CD8 subunit alpha): reported as CD8; experiment (PMID 25799053, 33688079, 33828550, 33912153, 34083792, 34697287)
- CD27 (CD27 molecule): experiment (PMID 25799053); single-cell sequencing (PMID 29230012)
- CD40LG (CD40 ligand): reported as CD154, CD40L; experiment (PMID 34697287, 34702946, 34950144)
- CXCR5 (C-X-C motif chemokine receptor 5): experiment (PMID 34621271)
- CD8B (CD8 subunit beta): experiment (PMID 34697287, 35069521)
- CD28 (CD28 molecule): experiment (PMID 25799053, 34702946); single-cell sequencing (PMID 29230012)
- LAG3 (lymphocyte activating 3): experiment (PMID 34365737)
- ITGA2B (integrin subunit alpha 2b): reported as CD41; experiment (PMID 34854246)
- CD45RO: experiment (PMID 25799053, 33688079, 34621271)
- TRBC1 (T cell receptor beta constant 1): experiment (PMID 35111153)
- CD5 (CD5 molecule): company (PMID )
- SELP (selectin P): reported as CD62P; experiment (PMID 34854246)
- DPP4 (dipeptidyl peptidase 4): reported as CD26; experiment (PMID 34031617)
- CD3D (CD3 delta subunit of T-cell receptor complex): experiment (PMID 31477722, 33603736, 33912153, 34697287, 34895340, 35069521, 35095917, 35111153); single-cell sequencing (PMID 29230012)
- KLRB1 (killer cell lectin like receptor B1): reported as CD161; experiment (PMID 34031617)
- B3GAT1 (beta-1,3-glucuronyltransferase 1): reported as CD57; experiment (PMID 34621271)
- CD3E (CD3 epsilon subunit of T-cell receptor complex): experiment (PMID 31477722, 33603736, 33717140, 34697287, 34895340, 35111153); single-cell sequencing (PMID 29230012)
- TCF7 (transcription factor 7): experiment (PMID 34385315)
- CCR6 (C-C motif chemokine receptor 6): experiment (PMID 33688079, 34621271)
- PDCD1 (programmed cell death 1): reported as PD-1; experiment (PMID 25799053, 34365737, 34621271)
- CTLA4 (cytotoxic T-lymphocyte associated protein 4): experiment (PMID 25799053, 34621271)
- CD274 (CD274 molecule): experiment (PMID 34854246)
- CD3G (CD3 gamma subunit of T-cell receptor complex): experiment (PMID 31477722, 34697287, 34895340); single-cell sequencing (PMID 29230012)
- FCGR3A (Fc gamma receptor IIIa): experiment (PMID 35069521)
- CCR7 (C-C motif chemokine receptor 7): experiment (PMID 25799053, 33482359)
- IL7R (interleukin 7 receptor): reported as CD127; experiment (PMID 25799053, 33688079, 33912153, 34385315, 35069521)
- PTPRC (protein tyrosine phosphatase receptor type C): reported as CD45; company (PMID )
- FOXP3 (forkhead box P3): experiment (PMID 34497608)
- CD244 (CD244 molecule): experiment (PMID 34621271)
